Organism: Homo sapiens
Source: miEAA, miRBase Seed family mature

microRNAs (1):
- hsa-miR-7856-5p

microRNA set: UUUAAGG
